Gene set: LMO2 26923725 Chip-Seq HEMANGIOBLAST Mouse
Species: Mus musculus
Database: Enrichr library ChEA 2022
Study: PMID:26923725
Set type: target genes near binding peaks of a transcription factor in ChIP experiments
Resource: https://maayanlab.cloud/chea3/

Genes (1404):
A1bg, A4galt, Aacs, Aarsd1, Abca1, Abca13, Abcb7, Abcc12, Dcc, Abcg2, Ablim1, Ablim2, Abra, Abtb2, Acadm, Acbd6, Acp6, Acsm1, Actbl2, Actr1a, Actr3, Adam23, Adam30, Adap1, Adarb2,
Adcy7, Add2, Adipoq, Adipor2, Adora2b, Adora3, Adra1a, Adra2a, Adrb2, Afap1l2, Aff3, Aftph, Aga, Agfg1, Agpat4, Agps, Agtpbp1, Aipl1, Ajap1, Ak5, Akap6, Akr1d1, Akt2, Aldh18a1, Aldh1b1,
Aldh1l1, Aldh8a1, Alkbh3, Alkbh5, Allc, Alox5, Alpk1, Amot, Anapc1, Anapc4, Angptl2, Ank3, Ankfn1, Ankle2, Ankrd1, Ankrd24, Ankrd46, Ankrd50, Anp32a, Aoc3, Ap1s1, Ap1s3, Ap3m1, Apba2, Apbb1ip,
Aph1b, Api5, Aplf, Aplnr, Apoh, Aqp4, Ar, Arhgap12, Arhgap30, Arhgap36, Arhgap4, Arhgef10l, Arhgef19, Arid1a, Arid1b, Ark2c, Arl13b, Arl4c, Arl6, Arl8b, Armc6, Arrdc4, Asah2, Asb11, Asb7,
Ascc2, Ascc3, Asgr2, Atad1, Atf7, Atg4c, Atp1a1, Atp1a4, Atp2b2, Atp6ap2, Atp6v0a1, Atp6v1b2, Atp6v1c1, Atp6v1g3, Atp8a2, Atp9b, Atrnl1, Atxn1, Aurkb, Aurkc, Auts2, Aven, Avpi1, B3galt5, B4galnt3,
B4galt5, B4galt6, Bach2, Bag4, Bak1, Bambi, Bank1, Basp1, Bbc3, Bcas1, Bcl2l14, Bcl6, Bclaf1, Bin1, Blk, Bmp2, Bmp3, Bmp4, Brd3, Brd7, Brdt, Btbd3, Btf3l4, Btrc, C1qtnf7,
C2, C4b, Cabp7, Cachd1, Cacna1a, Cacna1d, Cacna1g, Cacna1i, Calcrl, Camk2d, Capn7, Caps2, Carm1, Cask, Casp12, Casz1, Cat, Cav3, Cblb, Cbln4, Ccbe1, Ccdc121, Ccdc158, Ccdc59, Ccdc6,
Ccdc90b, Ccnb1, Cd109, Cd164, Cd180, Cd2, Cd300c, Cd300lb, Cd302, Cd44, Cd47, Cd55, Cd70, Cd79a, Cd82, Cd83, Cd9, Cd96, Cda, Cdc42bpa, Cdc42bpb, Cdc50a, Cdc5l, Cdh11, Cdh13,
Cdh15, Cdh17, Cdh2, Cdh20, Cdk19, Cdk3, Cdkl3, Cdkn3, Cgnl1, Cgrrf1, Chchd10, Chchd3, Chd2, Chd6, Chic2, Chpf, Chrac1, Chrm2, Chst2, Cited2, Cldn22, Cldn23, Clec7a, Clic4, Clic6,
Clint1, Cnih3, Cnnm2, Cnot6l, Cnot8, Cnpy3, Cnrip1, Cntfr, Cntn2, Cntnap4, Cobl, Coch, Col19a1, Col4a1, Col5a1, Col8a1, Col9a3, Colec12, Coro2b, Cox7a2l, Cpa3, Cpne4, Crb2, Creb3l1, Crispld2,
Cryz, Cse1l, Csk, Csnk1a1, Csnk2a1, Csrnp3, Cstf2t, Ctbs, Ctdp1, Ctnna3, Ctnnd1, Cttnbp2nl, Cubn, Cul1, Cxadr, Cxcr3, Cxcr4, Cxxc4, Cyfip1, Cyp17a1, Cyp26a1, Cyp26b1, Cyp26c1, Dab1, Dab2ip,
Dach1, Dad1, Dapk1, Dazl, Dcaf12l2, Dct, Ddc, Ddi1, Ddit4, Ddx10, Ddx18, Ddx3x, Ddx59, Def8, Degs2, Dennd3, Derl3, Dgcr2, Dgki, Dhcr24, Cit, Dhrs7, Dio2, Dkk2, Dlg1,
Dlg2, Dlgap1, Dap3, Dlx4, Dmbt1, Dmrtb1, Dmxl1, Dnajb12, Dnajb8, Dnajc12, Dnajc24, Dnajc6, Dok5, Gpt, Dpm1, Dpp10, Dpp6, Dppa4, Dpysl3, Dram1, Dscam, Duoxa1, Dusp26, Dym, Dynlrb2,
Dyrk2, E2f3, Ebf1, Ecd, Ecel1, Edem3, Edil3, Edn1, Ednra, Eea1, Eef1g, Efhb, Efna5, Efnb1, Efnb2, Egln3, Egr2, Lbp, Eid1, Eif2b3, Eif2d, Eif3a, Eif5a2, Elavl2, Elmo1,
Emilin3, Engase, Epha4, Ephb1, Eps8, Ercc3, Ercc4, Erg, Eri1, Eri3, Erp27, Esr1, Esrrg, Etaa1, Ets1, Ets2, Etv5, Evc2, Evx1, Exoc6b, Ext1, Eya1, Eya4, F10, F2rl3,
F3, Fam110c, Fam124b, Fam13c, Fam161a, Fam167a, Fam171a1, Fam180a, Fam181b, Fam184a, Fam3c, Fam43a, Fam78b, Fam98b, Fat1, Fat3, Fbn2, Fbrsl1, Fbxl13, Fbxl17, Fbxl22, Fbxo11, Fbxo34, Fbxo36, Fbxo38,
Fbxo46, Fbxw10, Fermt1, Fgf9, Fggy, Fhod3, Fignl1, Fli1, Flrt2, Flrt3, Fmn2, Fn1, Fndc3a, Fnta, Fos, Foxc1, Foxd2, Foxf2, Foxi1, Foxi2, Foxj2, Foxn3, Foxo3, Fras1, Frmd4a,
Frmd4b, Frmd5, Frmpd1, Fry, Fryl, Frzb, Fscn2, Fsip1, Fstl1, Fstl4, Fto, FUT10, Fzd2, Fzd9, G0s2, G2e3, Gab1, Gabbr2, Gadd45g, Gadl1, Galc, Galnt10, Galnt11, Galr1, Gata2,
Gata3, Gata4, Gata6, Gcnt1, Gdpd1, Gem, Gemin8, Gfra2, Gfral, Ggt5, Gimap5, Gjb5, Gjb6, Gjd4, Glce, Gli3, Glmn, Glp1r, Glra1, Glrx3, Glul, Gnaq, Gnat1, Gng10, Gnptab,
Gns, Golga4, Golph3, Golt1a, Gorab, Got2, Gpam, Gpatch8, Gpc5, Gphb5, Gpr137, Gpr139, Gpr21, Gpr26, Gpr39, Gpr52, Gpr68, Grap2, Grem1, Grem2, Gria3, Grik1, Grik4, Grin3a, Grip1,
Grk5, Gsc, Gsdmc, Gss, Gsx2, Gtf2b, Gtf2e2, Gtf2ird1, Gtf3a, Gtsf1, Guca1a, Gucy2c, Gulp1, Gsr, Haao, Habp2, Hand1, Hapln1, Has2, Hbs1l, Hcn1, Hcn4, Hdac5, Hdac7, Hddc2,
Hebp2, Heca, Helt, Heph, Herc1, Hes1, Hey1, Hgsnat, Hhex, Hhip, Hlcs, Hmcn1, Hmgcr, Hmgn3, Hmgn5, Hmx3, Hnrnpa3, Hps1, Hpx, Hrh1, Hs6st1, Hs6st3, Hsbp1, Hsd17b2, Hsp90aa1,
Hsp90b1, Hspb8, Htr6, Htr7, Hunk, Dap, Ibtk, Id4, Ido2, Ifi35, Ifit3, Ifng, Ifngr2, Ift52, Ift56, Ift70b, Ift80, Igf2bp1, Igsf11, Igsf21, Ikbke, Ikzf2, Il10, Il10rb, Il12b,
Il15, Il1b, Il1rl2, Il22ra1, Il5, Immt, Incenp, Ing3, Inhba, Inpp5f, Rif1, Insm1, Ints6, Ipo11, Ipo5, Iqgap3, Iqsec1, Irf8, Irs1, Irs2, Irx1, Irx4, Irx5, Isx, Isyna1,
Itpr1, Itsn1, Ivns1abp, Jarid2, Jazf1, Jph3, Jun, Katnal1, Kbtbd8, Kcnc2, Kcnd3, Kcng1, Kcnh5, Kcnip1, Kcnip3, Kcnj15, Kcnj5, Kcnk16, Kcnk2, Kctd15, Kctd3, Kdm1a, Kdm4a, Khdrbs3, Kif11,
Kif26b, Kifap3, Kit, Klf10, Klf12, Klf16, Klf4, Klf6, Klhdc7a, Klhdc8a, Klhl17, Klhl22, Klhl25, Klhl38, Klhl6, Kntc1, Kremen1, Krt222, Krt24, Lama4, Lamc2, Laptm4a, Larp1, Lck, Lcor,
Lcp2, Ldb2, Ldlrad1, Ldlrad3, Ldlrap1, Lefty2, Lekr1, Lemd1, Letm2, Lgals9, Lgi2, Lifr, Lima1, Limd1, Limd2, Llgl1, Lmbrd2, Lmo7, Lmod3, Lonp1, Lpar1, Lpar3, Lpin1, Lrrc1, Lrrc4,
Lrrc4c, Lrrc58, Lrrc7, Lrrc8d, Lrrfip2, Lrrn3, Lrrtm3, Lrtm1, Lsamp, Ltbp2, Ly86, Lyrm1, Lyrm2, Lyzl4, Mab21l1, Maea, Mafb, Magea10, Magi1, Mal, Maml3, Man2c1, Mansc1, Map3k14, Map3k7,
Mapk10, Mapre1, Mapre3, Marcks, Matn1, Max, Mbd1, Mboat4, Mbtps1, Mc2r, Mcoln2, Mctp2, Meaf6, Med13l, Med18, Meis1, Hgf, Mex3b, Mfhas1, Mgat3, Mgat5b, Mgmt, Micall2, Mid1ip1, Mixl1,
Mki67, Mkln1, Mlph, Mmd2, Mon1b, Mphosph6, Mpped2, Mr1, Mrap2, Mrm1, Mro, Mrpl17, Mrpl35, Mrps22, Mrps30, Msi2, Msmp, Msr1, Msra, Mst1, Mta3, Mtmr10, Mtmr2, Mtss1, Mtus2,
Mtx2, Mycbp2, Mycn, Myh3, Myh8, Myl10, Myl3, Mylip, Myo10, Myo19, Myo1d, Myo1f, Myo3a, Myo3b, Myocd, Myof, Myom2, Myot, N4bp2l1, Naa15, Nab1, Nampt, Nars2, Nat10, Nceh1,
Nck2, Nckap1, Nckap5, Ncoa1, Ncoa3, Ncor2, Ndfip1, Ndfip2, Drg1, Ndrg1, Ndst2, Ndst3, Nefm, Neo1, Nes, Neurl1b, Nf1, Nfatc2, Nfatc3, Nfe2l2, Nfia, Nfib, Ngf, Nid1, Nmd3, Nme5,
Nobox, Noc3l, Nol10, Arc, Myc, Nol7, Nos1ap, Notch2, Npas2, Npas3, Npepps, Nphp3, Nphp4, Nploc4, Npm2, Nps, Npvf, Nr2c2, Nr2f2, Nr6a1, Nrbf2, Nrg4, Nrip1, Nrn1, Nrp2, Nrxn1,
Nrxn2, Nrxn3, Nsf, Nsg1, Nsmaf, Nsun4, Nsun5, Ntf3, Ntm, Ntrk3, Nuak1, Nudt4, Nufip1, Numa1, Nup35, Nup54, Nup88, Nus1, Nxnl2, Oca2, Odc1, Olfm1, Olfm2, Olfm3, Onecut3,
Opa1, Opcml, Oprm1, Optc, Osbpl8, Otoa, Otos, Otp, Otud7b, Otx1, Oxr1, P2ry1, P2ry12, Pabpc5, Pacsin3, Pafah1b1, Pah, Pak3, Pak4, Palld, Pappa2, Papss1, Pard3b, Pax2, Pbx1,
Pcbp1, Pcf11, Pclo, Pcmtd1, Pcp4, Pdcd2l, Pdcd4, Pdcd6ip, Pde11a, Pde1b, Pde6h, Pde8b, Pdk1, Pdlim3, Pdp1, Pdxk, Pdzrn4, Peg10, Pfkl, Pgd, Pgm2, Phactr1, Phex, Phf21a, Phlda1,
Phtf2, Pi16, Picalm, Pid1, Pigo, Pik3c3, Pik3r3, Pitpnm2, Pkdcc, Pkn2, Pkp4, Pla2g4a, Plb1, Plce1, Plcg2, Pld5, Plekha7, Plekhg3, Plxna4, Plxnb1, Plxnc1, Plxnd1, Podxl, Poll, Polr1d,
Polr3k, Popdc1, Pou1f1, Pou2f1, Pou3f1, Pou3f4, Ppcdc, Ppib, Ppic, Ppih, Ppm1b, Ppm1l, Ppp1r3b, Ppp2cb, Ppp2r3a, Ppp3ca, Prdm16, Prdm2, Prelid2, Prep, Prg2, Prickle1, Prickle2, Prkag1, Prkcb,
Prkcd, Prkd1, Prlh, Prlhr, Prox1, Prox2, Prpf18, Prpf40a, Prpsap1, Prrx2, Psapl1, Psat1, Psd3, Psmb7, Psmd1, Psme4, Ptgs2, Ptpn20, Ptprb, Ptprd, Ptprf, Ptprg, Ptprm, Ptprn2, Ptprr,
Ptprt, Pmp22, Pxt1, Pygo1, Pyy, Qpct, Qrsl1, Qtgal, Rab10, Rab27a, Rab3c, Rab3ip, Rab44, Rab8b, Rabl2, Rac1, Rad21, Rad50, Ralgapa2, Rap1gds1, Rap2c, Rapgef2, Rapgef3, Raph1, Rasd2,
Rasl11a, Rasl11b, Raver2, Rbks, Rbm19, Rbm24, Rbm47, Rbms1, Rcan2, Rcan3, Rdh10, Rdm1, Reep1, Rerg, Rev1, Rfx3, Rfx4, Rfx7, Rfx8, Rgl1, Rgma, Rgs6, Rheb, Rhob, Ric8b,
Rilpl2, Rims2, Rnd3, Rnf123, Rnf144a, Rnf150, Rnf217, Rnf220, Rnf24, Rnf32, Rnf4, Rorb, Rpap3, Rpia, Rpl31, Rpl38, Rplp1, Rps13, Rps14, Rps24, Rps29, Rragc, Rrp8, Rrs1, Rsad2,
Rspo3, Rtn1, Rtn4rl2, Rtp1, Rttn, Rufy1, Runx1, Runx1t1, Rxra, Rybp, Ryr3, S1pr3, Sack1d, Sack1f, Safb2, Sall1, Sall3, Saxo6, Scfd2, Schip1, Sclt1, Scn5a, Scyl1, Scyl3, Sdc1,
Sdk1, Sdk2, Sec13, Sec14l2, Sec24a, Sec61a1, Sec61b, Sema3a, Sema4d, Sema6a, Senp7, Serinc5, Serpina10, Sertad4, Sesn2, Sestd1, Setd2, Setd7, Setdb1, Sp5, Sgk1, Sh2d4a, Sh3bp4, Sh3gl3, Sh3pxd2a,
Sh3rf3, Sh3tc1, Sh3tc2, Shc3, Shh, Shisa9, Shroom3, Sipa1l1, Six2, Skap1, Skap2, Slc14a2, Rfc1, Slc1a3, Slc1a4, Slc22a16, Slc22a23, Slc22a3, Slc24a1, Slc24a4, Slc25a26, Slc26a3, Slc2a10, Slc2a9, Slc30a5,
Slc30a8, Slc35b1, Slc38a11, Sat2, Slc38a4, Slc43a1, Slc4a3, Slc6a11, Slc6a6, Slc7a11, Slc7a6os, Slc7a8, Slco2a1, Slco3a1, Slit3, Smad2, Smad6, Smad7, Smap1, Smarca5, Smarce1, Smc2, Smo, Smpd1, Smyd2,
Snai1, Snapc5, Snca, Snd1, Snip1, Snn, Snrk, Sntg2, Snx10, Snx11, Snx24, Snx29, Snx9, Socs1, Socs3, Socs6, Sorbs1, Sorcs1, Sorcs2, Sos2, Sox11, Sox4, Sox6, Sp140, Spata19,
Spcs2, Spink13, Spink7, Spire2, Spn, Spocd1, Spock3, Spon1, Spsb1, Spsb4, Sptlc2, Sqle, Srcin1, Srp19, Srprb, Srrm1, Sspn, St3gal1, St3gal6, St8sia1, St8sia2, St8sia4, Stk24, Stk3, Stk32b,
Stoml1, Stra8, Stx8, Stxbp6, Sulf2, Susd1, Susd2, Suz12, Sv2c, Svil, Svopl, Syde2, Syf2, Synj2, Syt1, Syt2, Syt5, Syt6, Syt7, Tada1, Tada2a, Taf15, Taf1b, Taf4b, Tal2,
Tbc1d1, Tbc1d21, Tbc1d22a, Tbc1d2b, Tbc1d30, Tbc1d5, Tbc1d7, Tbc1d9b, Tbca, Tbx2, Tbx3, Tbx5, Tbxas1, Tcerg1l, Tcf7l1, Tdrd3, Tesc, Tet1, Tex15, Tgfb1i1, Tgfb2, Thada, Thnsl2, Thrap3, Thsd4,
Thsd7b, Tial1, Tiam1, Timm8b, Tktl2, Tle3, Tle4, Tln2, Tlr4, Tmc5, Tmed1, Tmem108, Tmem114, Tmem115, Tmem131, Tmem132d, Tmem161b, Tmem203, Tmem215, Tmem232, Tmem38b, Tmem50a, Tmem65, Tmem70, Tmod1,
Tmprss2, Tmsb10, Tmx1, Tnc, Tnfaip8, Tnfrsf10b, Tnfrsf13b, Tnfrsf8, Tnp1, Tnrc6a, Tnrc6b, Tns3, Tom1, Tom1l1, Tor2a, Tox3, Tpd52, Tpra1, Trh, Trib2, Trim29, Trim3, Trim32, Trim33, Trim71,
Triml1, Trps1, Tsc22d1, Tshz2, Tsn, Tsnax, Tspan12, Tspan18, Tspan8, Tspan9, Ttc29, Ttc39b, Ttll11, Ttll7, Ttll9, Ttpa, Tuba1c, Tubgcp4, Tulp4, Tusc2, Txk, Txndc5, Uaca, Ubap2l, Ubash3b,
Ube2g1, Ube2t, Ube3c, Ubxn8, Uck1, Ufm1, Umodl1, Umps, Unc5a, Unc5c, Unc5d, Ung, Uprt, Usf1, Ush2a, Usp31, Usp32, Usp35, Usp38, Usp48, Usp6nl, Ust, Utp15, Vamp3, Vangl1,
Vapb, Vash2, Vav3, Vax1, Vegfa, Veph1, Vgll4, Vps13c, Blm, Vrk1, Vsnl1, Vstm2l, Vti1b, Vwc2l, Vwf, Wdr37, Wdr47, Wdr48, Wdr76, Wdr81, Wdr86, Wdtc1, Wipf3, Wnt5a, Wrn,
Wscd1, Wwox, Xirp2, Xkr8, Xpnpep1, Ypel2, Ypel3, Ythdc2, Zbp1, Zc3h12a, Zdhhc13, Zdhhc14, Zdhhc19, Zeb1, Zeb2, Zfat, Zfhx3, Zfp36l1, Zfp36l2, Zfpm1, Zfpm2, Zfyve9, Zhx2, Zhx3, Zmat4,
Zswim6, Zwint
